Organism: Mus musculus
Source: CellMarker 2.0
Tissue: Dermis
Condition: normal

Marker genes (6):
- Pecam1 (platelet/endothelial cell adhesion molecule 1): experiment (PMID 24602018)
- Eng (endoglin): reported as CD105; experiment (PMID 24602018)
- Ptprc (protein tyrosine phosphatase receptor type C): experiment (PMID 24602018)
- Flt1 (FMS-like tyrosine kinase 1): experiment (PMID 24602018)
- Itgam (integrin alpha M): experiment (PMID 24602018)
- Kdr (kinase insert domain protein receptor): experiment (PMID 24602018)

Cell type: Endothelial cell, Dermis
Cell Ontology: CL:0000115
Papers: Identification of novel targets for antiangiogenic therapy by comparing the gene expressions of tumor and normal endothelial cells. Cancer science 2014 (PMID 24602018)
